Enteroendocrine cells, Duodenum
Mus musculus, singleCellBase

Papers: Astrovirus infects actively secreting goblet cells and alters the gut mucus barrier
Tissue: Duodenum

Markers, PMID 32350281 (14):
- Amigo2 (adhesion molecule with Ig like domain 2)
- Asic5 (acid-sensing ion channel family member 5)
- Chga (chromogranin A)
- Etv1 (ets variant 1)
- Gcg (glucagon)
- Ghrl (ghrelin)
- Gip (gastric inhibitory polypeptide)
- Hhex (hematopoietically expressed homeobox)
- Iapp (islet amyloid polypeptide)
- Pkib (protein kinase inhibitor beta, cAMP dependent, testis specific)
- Reg4 (regenerating islet-derived family, member 4)
- Sphkap (SPHK1 interactor, AKAP domain containing)
- Sst (somatostatin)
- Tph1 (tryptophan hydroxylase 1)
